abnormal mitotic cytokinesis
Mus musculus, Mouse Genome Informatics, Mammalian Phenotype annotations of single-gene genotypes

any anomaly in the process that results in the division of the cytoplasm of a cell after mitosis, this process consists of two distinct processes furrowing and abscission

Identifier: MP:0013289
Synonyms: abnormal cytokinesis after mitosis
Parent terms: is a abnormal mitosis

Genes whose perturbation gives this phenotype (4):
- B3gat3 (beta-1,3-glucuronyltransferase 3): B3gat3<tm1Hkit>/B3gat3<tm1Hkit> PMID:20164174
- Cep55 (centrosomal protein 55): Cep55<tm1a(EUCOMM)Hmgu>/Cep55<tm1a(EUCOMM)Hmgu> PMID:32269212
- Oga (O-GlcNAcase): Oga<Gt(YTC085)Byg>/Oga<Gt(YTC085)Byg> PMID:22314054
- Pfn1 (profilin 1): Pfn1<tm1Fgi>/Pfn1<+> PMID:36599901
